Organism: Canis lupus familiaris
Source: Gene Ontology annotations
Aspect: biological process
Evidence codes: IBA biological aspect of ancestor; IEA electronic annotation; ISS sequence or structural similarity

Genes annotated directly (3):
- GDF5 (growth differentiation factor 5): involved in, IBA; IEA
- SOX6 (SRY-box transcription factor 6): involved in, IBA; IEA
- SOX9 (SRY-box transcription factor 9): involved in, IBA; IEA; ISS

Genes annotated directly: involved in, IEA (4):
- PKDCC (protein kinase domain containing, cytoplasmic)
- ZBTB16 (zinc finger and BTB domain containing 16)
- SOX5 (SRY-box transcription factor 5)
- ZNF219 (zinc finger protein 219)

Further genes annotated to more specific terms (1):
SMAD7

GO term: positive regulation of chondrocyte differentiation
Any process that activates or increases the frequency, rate or extent of chondrocyte differentiation.
Identifier: GO:0032332
Synonyms: up regulation of chondrocyte differentiation; up-regulation of chondrocyte differentiation; upregulation of chondrocyte differentiation
Parent terms: is a regulation of chondrocyte differentiation; is a positive regulation of cell differentiation; is a positive regulation of cartilage development
Regulates: positively regulates chondrocyte differentiation
Child terms with annotated genes: positive regulation of chondrocyte development (1)
